# TAF12 (TATA-box binding protein associated factor 12)

Organism: Homo sapiens
Source: RegNetwork

Targets (14):
ATF7, CPSF1, TAF1, TAF10, TAF11, TAF15, TAF2, TAF4, TAF5, TAF6, TAF7, TAF8, TAF9, TBP
